Wheat dwarf virus - [Sweden]: curated Gene Ontology annotations
Source: UniProt-GOA
Evidence codes: IDA direct assay

rolling circle single-stranded viral DNA replication (biological process, GO:0039684)
- C1/C2 (Replication-associated protein): involved in, IDA PMID:12429518
